# myoblast fusion

Organism: Macaca mulatta
Source: Gene Ontology annotations
Aspect: biological process
Evidence codes: IBA biological aspect of ancestor; IEA electronic annotation

A process in which non-proliferating myoblasts fuse to existing fibers or to myotubes to form new fibers. A myoblast is a mononucleate cell type that, by fusion with other myoblasts, gives rise to the myotubes that eventually develop into skeletal muscle fibers.

Genes annotated directly: involved in, IBA (8):
- ERVV-1 (endogenous retrovirus group V, member 1)
- ERVFRD-1 (endogenous retrovirus group FRD member 1, envelope)
- ERVV-2 (endogenous retrovirus group V member 2, envelope)
- DOCK2 (dedicator of cytokinesis 2)
- DOCK5 (dedicator of cytokinesis 5)
- DOCK1 (dedicator of cytokinesis 1)
- LOC114676987 (uncharacterized LOC114676987)
- ERVMER34-1 (endogenous retrovirus group MER34 member 1, envelope)

Genes annotated directly: involved in, IEA (5):
ADAMTS5, ADGRB3, ADAMTS15, NPHS1, MYMK

Further genes annotated to more specific terms (3):
- CD81 (CD81 molecule)
- CD9 (CD9 molecule)
- PTGFRN (prostaglandin F2 receptor inhibitor)

Identifier: GO:0007520
Parent terms: is a syncytium formation by cell-cell fusion; part of myotube differentiation
Child terms with annotated genes: myoblast fusion involved in skeletal muscle regeneration (3)
